Organism: Homo sapiens
Source: Rat Genome Database disease ontology annotations
Evidence codes: EXP inferred from experiment; IAGP association of genotype and phenotype; ISO sequence orthology

Genes annotated directly (6):
- EPG5 (ectopic P-granules 5 autophagy tethering factor): EXP from CTD PMID:23222957
- RHOA (ras homolog family member A): EXP from CTD PMID:31570889
- EDNRB (endothelin receptor type B): ISO PMID:26796131
- RAB27A (RAB27A, member RAS oncogene family): IAGP PMID:12531900
- GLI3 (GLI family zinc finger 3): EXP from CTD PMID:18397875
- MC1R (melanocortin 1 receptor): IAGP PMID:11030758

Further genes annotated to more specific terms (130):
XIAP, ENPP1, DSTYK, PSMB8, IFIH1, SLC38A8, KXD1, LRMDA, IL1A, NFKB2, CLNK, CD44, CCR6, CLU, IL4, SLC7A11, TGFB1, AP3B1, CLCN7, TYR, MYO5A, GPR143, UNC13D, HLA-DRB1, CARD14,
TLR2, NOD2, DTNBP1, TICAM1, MTHFR, BLOC1S6, IKBKG, HMGCR, DCT, IL2, IL13, IL1RN, PIK3R1, NFE2L2, RNU6ATAC, MVK, PTPN22, OCA2, SGSH, PRF1, FOXP1, CAST, NLRC4, SOD2, HLA-DQB1,
CXCR4, TNF, LOC126862662, CCL5, HPS5, TOB2, STXBP2, NLRP1, STING1, RABGGTA, MLPH, STX11, LOC126862264, NRL, APOE, C3, MEFV, HPS1, FRMD7, SMCHD1, BACH2, ETV6, BLOC1S4, C4A, PSTPIP1,
CTLA4, VPS33A, ZDHHC15, SH2B3, CASP7, TTN, HPS3, LYST, CHAMP1, HSPA1A, RNASEH2A, IL17A, SLC7A7, TYRP1, CAT, NLRP12, KIT, PSMB9, NLRP3, PLCD1, AP3D1, IFNG, LOC126806063, IKZF4, VPS13B,
MBL2, FOXD3, RAB38, SH2D1A, BLOC1S5, LPIN2, BLOC1S3, ADA2, CACNA1F, SLC24A5, ELANE, KDM6A, HGF, COL17A1, HPS6, HLA-DQA1, HPS4, IL36RN, MITF, COMT, ESR1, CD80, SLA, VDR, TLR4,
ITK, SNAI2, SLC45A2, WDR45, TNFRSF1A

Disease: Hypopigmentation
A condition caused by a deficiency or a loss of melanin pigmentation in the epidermis, also known as hypomelanosis. Hypopigmentation can be localized or generalized, and may result from genetic defects, trauma, inflammation, or infections.
Identifier: DOID:9005660
Synonyms: Hypomelanoses; Hypomelanosis
Parent terms: is a pigmentation disease
Child terms with annotated genes: vitiligo (52); hypomelanosis of Ito (1); Cole Disease (1); Albinism (78); ECTODERMAL DYSPLASIA WITH FACIAL DYSMORPHISM AND ACRAL, OCULAR, AND BRAIN ANOMALIES (1); HYPOPIGMENTATION, ORGANOMEGALY, AND DELAYED MYELINATION AND DEVELOPMENT (1); Leukonychia Totalis (2)
